# Spen

Organism: Mus musculus
Source: miEAA, miRTarBase mature

microRNAs (6):
- mmu-miR-362-5p
- mmu-miR-1906
- mmu-miR-129-5p
- mmu-miR-450b-5p
- mmu-miR-107-3p
- mmu-miR-103-3p
